Gene list: PMC7447191-res-127-727-s008.xlsx-KRAS Down Genes-User ID
Species: Homo sapiens
Database: Enrichr library Rummagene signatures
Study: PMC7447191
Set type: gene sets mined from supplementary tables of open-access papers
Resource: https://rummagene.com/

Labelled down (162):
ACCS, ACOT1, ACOT2, ACSF2, ACSL5, AGRN, ANKRD6, AOPEP, APOL1, APOL2, APOL3, APOL4, APOL6, ARHGEF6, BST1, BST2, C1R, CALHM2, CASP1, CBLN3, CCND3, CD68, CEACAM1, CEACAM5, CEACAM6,
CEACAM7, CEBPD, CFH, CFP, COL6A1, COLEC12, CPQ, CPXM1, CTSO, CUEDC1, CYP27A1, DAPK2, DHX58, DNAI4, DTX3L, ENTPD1, EPB41L4A, EPSTI1, FAM117A, FLT3LG, FOLH1, FOLH1B, FXYD6, FXYD6P3, GBP1,
GBP2, GBP3, GGT5, GRN, HACD4, HAPLN3, HELZ2, HOXA6, HVCN1, IDO1, IFI30, IFI35, IFI44L, IFIH1, IFIT1, IFIT1B, IFIT2, IFIT3, IFITM1, IFITM3, IL18BP, IL4I1, INTS6L, IRF1, IRF7,
ITGA10, ITM2B, KLF11, LGALS9, LGALS9B, LGALS9C, LGMN, LMO2, LY6E, MDGA1, MOB3C, MOV10, MTMR11, MX1, MX2, NID1, NLRC5, NPR1, NXPH3, NYNRIN, OAS1, PAOX, PAPLN, PARP10, PARP12,
PARP14, PARP9, PDGFRL, PDK2, PGAP3, PINK1, PLA1A, PLCD3, PML, PRDM11, PRUNE2, PSG1, PSG3, PSG4, PSG6, PSG7, PSG8, PSG9, PSMB8, PSMB9, PXK, RAMP2, RIGI, RNASE1, RNF213,
RTP4, SAMD9L, SECTM1, SELENBP1, SGCE, SHFL, SLC15A3, SLC25A28, SLCO2A1, SP110, ST6GALNAC2, STAT1, STAT2, TAF8, TAP1, TAPBP, TAPBPL, TCF7L1, TESMIN, TIMP2, TMC7, TMEM140, TMEM240, TNFSF10, TP53INP1,
TRANK1, TRIB2, TRIM25, TRIM38, TRIM69, UBA7, UBE2L6, UNC93B1, XAF1, YPEL3, ZNF395, ZNFX1
